GO term: T cell proliferation
Species: Macaca mulatta
Database: Gene Ontology annotations
Description: The expansion of a T cell population by cell division. Follows T cell activation.
Identifier: GO:0042098
Synonyms: T lymphocyte proliferation; T-cell proliferation; T-lymphocyte proliferation
Parent terms: is a T cell activation; is a lymphocyte proliferation
Child terms with annotated genes: T cell proliferation involved in immune response (2); immature T cell proliferation (1); alpha-beta T cell proliferation (1); activated T cell proliferation (1)
Aspect: biological process
Evidence codes: IEA electronic annotation

Genes annotated directly: involved in, IEA (5):
- GJA1 (gap junction protein alpha 1)
- MSN (moesin)
- LMBR1L (limb development membrane protein 1 like)
- RASGRP1 (RAS guanyl releasing protein 1)
- CTPS1 (CTP synthase 1)

Further genes annotated to more specific terms (5):
- CD209 (CD209 molecule)
- ELF4 (E74 like ETS transcription factor 4)
- LILRB1 (leukocyte immunoglobulin like receptor B1)
- LOC697527 (butyrophilin subfamily 2 member A1-like)
- TNFSF18 (TNF superfamily member 18)
